# PMC5130036-oncotarget-07-40690-s006.csv--AR Signature For GSEA AR

Organism: Homo sapiens
Source: Enrichr library Rummagene transcription factors
Set type: gene sets mined from supplementary tables of open-access papers
Resource: https://rummagene.com/

Genes (197):
SOCS2, NANOG, CHIA, ODC1, CYP2U1, TNFAIP3, MAF, TMPRSS2, ANXA2P2, BEND4, CDYL2, TPD52, SLC35G3, SLC26A3, B3GAT1, DOCK8, HLA-DRB5, GSR, CBLL1, NAT2, LDLRAD4, PDLIM5, ASRGL1, LSS, ATP1A1,
SNTG2, WIPI1, STK17B, HLA-DRB4, OTUD7B, FKBP5, ZBTB1, KCNMA1, NEBL, KLK5, MAP1B, RAB27A, KRT72, TRIM36, LONRF1, ERRFI1, CEBPD, CDC14C, SMC4, SLC38A4, CCDC177, EAF2, TTN, IGF1, TIPARP,
CYP1A1, SLC26A2, FRK, ECI2, SGK1, HS3ST4, SPDEF, MPC2, PGC, LOX, ERN1, ARSG, MBOAT2, F2RL1, HLA-DRB3, ACSL3, S100A5, MALT1, AKIRIN1, WNT7B, GADD45G, ALDH1A3, PNPLA8, INPP4B, KLK1,
CUX2, BPNT2, ELOVL5, ATP10A, AFF4, RHOU, SLC41A1, ELL2, ELOVL7, IL20RA, ORM1, RUNX1, GIPR, MAP7D1, ZBTB24, SASH3, ANKRD37, IGF1R, ADARB2, HPGD, ATRNL1, FZD5, FYRD1, CHKA, HSD17B2,
ENDOD1, MAK, FGD4, SPOCK1, MLPH, LAMA1, MYOF, LIFR, PHACTR3, RASD1, TACC1, SLC16A6, CDC14B, MOGAT2, SNAI2, NANOGP8, HOMER2, TUBA3C, PFKFB2, SLC35G5, CSGALNACT1, TMCC3, LPAR3, BMPR1B, SLITRK6,
NDRG1, SEC62, DNAJB9, ATP1A4, CBLL2, SLC45A3, STEAP4, TBX15, MPZL1, CLDN12, ARMC12, AZGP1, AUTS2, HERC3, TRIM63, DHCR24, MTMR9, CENPN, NANOGP1, SLC2A3, NNMT, SMOC1, ABHD2, CLDN8, SCRG1,
NFKBIA, LRIG1, RAB4A, WWTR1, NCAPD3, ANXA2, KLF15, SLC2A14, EMP1, LDLR, TG, NOL4L, CTBP1, NR4A1, PACS1, CLDN14, SWT1, DDR2, SLC35G6, NDFIP2, TUBA3D, SHROOM3, LRCH1, KRT18, HLA-DRB1,
OLAH, TMEM204, NEK10, SLC35G4, CHST2, KLK4, SPINK13, ORM2, MNMIP1, ST6GALNAC1, PPP2CB, ABCC4, DOCK11, MFSD2A, MICAL1, SPTB, TGFB2, KRT19, NAT1, GREB1, PER1, SPDYA

Study: PMC5130036
